Organism: Mus musculus
Source: Enrichr library JASPAR PWM Mouse 2025
Set type: genes with a predicted binding motif of a transcription factor near the promoter
Resource: https://jaspar.elixir.no/

Genes (2500):
Aadacl4, Aamdc, Abcb1b, Abcc8, Abcd4, Abcg2, Abcg5, Abhd11, Abhd17a, Abhd3, Abi2, Abt1, Abtb1, Acad9, Acadm, Acadvl, Acap1, Acap2, Ackr4, Ackr5, Acly, Aco1, Acod1, Acot1, Acox3,
Acp3, Acp4, Acsl4, Acsm5, Acta1, Actg1, Actr8, Acvrl1, Adam11, Adam33, Adamts13, Adamts14, Adamts16, Adamts2, Adamts3, Adamts4, Adamts8, Adamtsl2, Adamtsl5, Adgrf3, Adgrf4, Adgrg1, Adgrv1, ADH1B, ADH6,
Adh7, Ado, Adra1a, Adrm1, Agap2, Agbl1, Ager, Agps, Agtr1a, Aim2, Ajm1, Ak1, Akap14, Akap4, Akna, Akr1a1, Akr1b10, Aldh1a2, Aldh1a3, Aldh1l1, Aldh1l2, Aldh3b1, Aldh3b2, Aldoc, Alg12,
Alg8, Alk, Alkbh4, Alkbh7, Alpk3, Alx4, Alyref, Ambp, Amdhd2, Amigo1, Amn1, Amotl1, Amotl2, Ang, Angel2, Angpt4, Angptl2, Ank3, Ankar, Ankhd1, Ankra2, Ankrd1, Ankrd13d, Ankrd24, Ankrd33,
Ankrd34a, Ankrd37, Ankrd40cl, Ankrd44, Ankrd53, Ankrd63, Ano2, Ano5, Anpep, Antxrl, Aoah, Aoc1, Dao, Aox1, Ap1s1, Ap1s3, Ap3s1, Apba2, Apbb1ip, Aph1b, Aplnr, Apoa5, Apoc3, Apol7a, Aqp2, Aqp3,
Areg, Arfgap2, Arfip1, Arfip2, Arfrp1, Arhgap1, Arhgap20, Arhgap30, Arhgap31, Arhgap33, Arhgap35, Arhgap8, Arhgdib, Arhgef1, Arhgef10l, Arhgef11, Arhgef39, Arhgef5, Arhgef9, Arid3c, Arih2, Arl14epl, Arl6ip4, Arl6ip6, Arl8a,
Armc3, Armc7, Arpc1b, Arpp19, Arrdc4, Arvcf, Asap1, Asap3, Asb10, Asb11, Asb16, Asb2, Asb5, Asb9, Ascl5, Asdurf, Asgr2, Asic4, Asmt, Aspa, Asz1, Atf4, Atf6b, Atg101, Atg12,
Atg3, Atg4a, Atosa, Atp13a4, Atp1a4, Atp2a1, Atp2b1, Atp5f1d, Atp5pf, Atp6v0e, Atp6v1a, Atrn, Rad54l, Atxn2l, Atxn7l2, B3galt4, B3gat2, B3gnt2, B3gnt4, B3gnt9, B4galnt1, B4galnt2, B9d2, Bak1, Bank1,
Bax, Bbip1, Bbs12, Bcl2a1a, Bcl2l13, Bcl7b, Bclaf3, Bco1, Bcorl1, Bdh2, Bdkrb1, Bend2, Bex2, Bex4, Bgn, Birc5, Blcap, Blnk, Bloc1s5, Bltp3b, Bmal1, Bmper, Bora, Bpifa1, Bpnt1,
Brcc3, Brip1, Btbd16, Btbd2, Btbd8, Bysl, C1qc, C1qtnf1, C1qtnf5, C1qtnf7, C1ra, C1s1, C4a, C5ar1, Ca1, Ca6, Cab39, Cabp5, Cacna1d, Cacna2d4, Cacybp, Calca, Calhm2, Calhm3, Calml3,
Camk2a, Camkv, Cant1, Capn6, Capstert, Capza1, Card14, Casp2, Casp6, Casp8, Catsper2, Catsperd, Catsperz, Cbfb, Cbll1, Cc2d1b, Ccar2, Ccdc137, Ccdc141, Ccdc142, Ccdc157, Ccdc171, Ccdc182, Ccdc185, Ccdc201,
Ccdc22, Ccdc32, Ccdc38, Ccdc68, Ccdc69, Ccdc78, Ccdc80, Ccdc85b, Ccdc89, Ccdc91, Ccdc93, Cchcr1, Ccl17, CCL21, Ccl22, CCL23, Ccl27a, Ccl8, Ccm2, Ccn5, Ccn6, Ccnd2, Ccndbp1, Ccnjl, Ccr1,
Ccr7, Ccrl2, Cd160, Cd200r1, Cd209a, Cd22, Cd274, Cd28, Cd2bp2, Cd300c, Cd300ld, Cd300lf, Cd55, Cd59a, Cd6, Cda, Cdadc1, Cdc16, Cdc27, Cdc42, Cdc42bpb, Cdc42ep3, Cdc42ep5, Cdc5l, Cdca4,
Cdca8, Cdh15, Cdh17, Cdh19, Cdh22, Cdh23, Cdk13, Cdk14, Cdk20, Cdk3, Cdk7, Cdkl1, Cdkl2, Cdpf1, Ceacam18, CEACAM21, Cebpzos, Cela3a, Celf5, Cenpw, Cep128, Cep164, Cep350, Cep70, Cers6,
Ces1g, CES2, CES3, Cfap157, Cfap161, Cfap20, Cfap36, Cfap90, Cfap91, Cfap92, Cftr, Ch25h, Champ1, Chchd2, Chchd4, Chchd5, Chd1, Chd4, Chga, Chgb, Chi3l1, Chia1, Chit1, Chmp1b, Chmp2a,
Chrm1, Chrm4, Chrna2, Chrna3, Chrna4, Chrna9, Chst1, Chst3, Chsy3, Ciao2a, Cilp, Cimap1c, Cimap2, Cimap3, Cimip1, Cimip2a, Cimip4, Cimip7, Cinp, Cirop, Cisd3, Ckap4, Cklf, CKMT1B, Cks1b,
Clasp1, Clasp2, Clca2, CLCA4, Clcnka, Cldn1, Cldn17, CLDN34, Cldn4, Cldn7, Cldn9, Clec10a, Clec2d, CLEC4C, Clec4e, Clip3, Cln3, Clstn1, Clstn3, Clta, Cltb, Clvs2, Cmc4, CMTM2, Cmtm6,
Cnfn, Cnksr1, Cnksr3, Cnot11, Cnot6l, Cnot8, Cntln, Cntn2, Cntnap2, Coa5, Cog1, Cog7, Col11a1, Col1a2, Colgalt1, Coq10a, Coq8b, Corin, Coro2b, CORO7-PAM16, Cort, Cox14, Cox5b, Cox6a1, Cox7b2,
Cox8a, Coxfa4l2, Cpa4, Cpa6, Cpne1, Cpne8, Cpq, Cpsf4l, Cpt1a, Cpt2, Cradd, Creb1, Creb3l4, Creg1, Crip2, Cript, Crisp3, Crot, Crppa, Crx, Crybb2, Crybg2, Cryz, Cs, Csde1,
Csf2, Csf2ra, Csf2rb, Csf3r, Csmd1, Csnk1g1, Cspg4, Cst3, Csta1, Cstb, Cstf2t, Ctnnd2, Ctrb1, Ctso, Cttnbp2nl, Ctu1, Cuedc1, Cuedc2, Cul4b, Cul7, Cwf19l2, Cxadr, Cxcl10, Cxcl17, Cxcl3,
Cxcr3, Cxcr6, Cxxc4, Cybc1, Cyp17a1, Cyp19a1, Cyp1a1, CYP21A2, Cyp26a1, Cyp27b1, CYP2A7, CYP2J2, CYP3A5, Cyp46a1, CYP4F12, CYP4F2, CYP4F22, CYP4F8, Cyp4x1, Cyp8b1, Cyria, Cyrib, Cyth4, Dach1, Dand5,
Dapk2, Dapp1, Daw1, Dazap2, Dcaf12l2, Dcaf13, Dcst2, Dctn3, Ddb2, Ddit3, Ddx18, Ddx23, Ddx47, Ddx56, Defa6, DEFB110, DEFB116, DEFB118, DEFB130B, Defb36, Degs1, Dennd1a, Dennd6b, Derl2, Desi2,
Deup1, Dgat2l6, Hrh2, Dhx8, Diaph1, Dio2, Dis3l, Disp1, Dkk2, Dlc1, Dlg5, Dlgap3, Dlk2, Dll3, Dlx2, Dlx4, Dmtf1, Dnaaf3, Dnaaf6, Dnah11, Dnah14, Dnah17, DNAH7, Dnaja2, Dnajb1,
Dnajc13, Dnajc14, Dnase1, Dok4, Dok7, Dolpp1, Dot1l, Dpcd, Dpep2, Dpm1, Dpp6, Dpp7, Dpp8, Dppa2, Dpy19l1, Dpys, Dpysl4, Draxin, Drc10, Drc11, Drc11l, Drc12, Drc7, Drd3, Dscc1,
Dspp, Dtd1, Dusp10, Dusp12, Dusp15, Dusp28, Dusp9, Dydc2, Dynlrb2, DYNLT1, DYNLT2, Dynlt3, E2f3, E2f4, E2f7, Ear3, Ecsit, Ect2, Ect2l, Edc4, Eea1, Eef1a2, Efcab10, Efcab6, Efhc1,
Efna1, Efna5, Egfl7, Egflam, Egln2, Ehhadh, Eid3, Eif1ax, Eif2ak2, Eif2b5, Eif3d, Eif3h, Eif3k, Eif4a3, Eif5, Eif5a2, Elk4, Elmo1, Elovl1, Emb, Eml1, Eno1, Eno2, Enpp3, Enthd1,
Entpd3, Entr1, Eny2, Epas1, Epc2, Epha1, Epn1, Epn3, Epor, Eppin, Eps8l2, Erbb2, Ercc1, Erg, Erh, Erich1, Erlin2, Erp44, ERVFRD-1, Esr2, Esyt1, Esyt3, Etf1, Etfb, Etfbkmt,
Etnk2, Etnppl, Etv3l, Exoc3, Exoc3l, Exoc5, Exoc6b, Extl1, Eya1, F2rl3, F3, F5, F8a, Fa2h, Faap100, Faap20, Fabp5, Faim, Fam110a, Fam110b, Fam177a, Fam181a, Fam184a, Fam234b, Fam237b,
Fam32a, FAM9B, Fancb, Fancc, Fasl, Fbf1, Fbxl14, Fbxl15, Fbxl17, Fbxo32, Fbxo40, Fbxo41, Fbxw20, Fbxw5, FCGR2C, Fcrlb, Fech, Fem1c, Ferd3l, Fermt3, Ffar1, Ffar3, Fgd2, Fgf1, Fgf13,
Fgf15, Fgf18, Fgf23, Fgfr4, Fgg, Fggy, Fhip2b, Fkbp15, Fkbp1b, FKBP1C, Flii, Flywch2, Fmo5, Fndc10, Fndc11, Fndc4, Fndc9, Folh1, Foxc1, Foxo4, Foxo6, Foxp3, Foxred1, Fpr2, Frmd4a,
Frrs1, Fryl, Fscb, Fscn2, Ftcd, Furin, Fut7, Fyn, Fzd1, Fzd8, Gabarapl2, Gabpb2, Gadl1, Gak, Gal3st3, Galc, Galnt12, Galnt2, Galntl6, Galp, Gap43, Gapdh, Gapdhs, Gar1, Garin1b,
Gas2l1, Gas2l2, Gast, Gbgt1, Gbp4, Gbp5, Gbp6, Gcdh, Gchfr, Gcm2, Gdap1, Gdf11, Gdf5, Gdi1, Gdpd4, Gfm1, Gfus, Gfy, Ggt6, GGTLC1, Ghr, Gigyf2, Gin1, Gipr, Gja1,
Gjb5, Gjd3, Gkap1, Gkn1, Glb1l3, Gli3, Glipr2, Glt6d1, Glyat, Gm21992, Gmfg, Gmnn, Gnb1, Gnb5, Gnpda1, Golt1a, Gopc, Gp1bb, Gpa33, Gpank1, Gpatch2l, Gpbar1, Gpc6, Gphb5, Gpihbp1,
Gpn2, Gpnmb, Gpr141, Gpr143, Gpr146, Gpr160, Gpr162, Gpr173, Gpr174, Gpr20, Gpr25, Gpr26, Gpr31, Gpr39, Gpr62, Gpr65, Gpr68, Gpr83, Gps1, Gpx4, GRAPL, Grik5, Grin2b, Grip2, Grk2,
Grm8, Grxcr2, Gsdmc, Gstcd, Gstm1, Gtf2f2, GTF2IRD2B, Gtpbp1, Gusb, Gyg1, Gypc, Gzmb, H2ab2, H2al3, H2ax, H2bc13, H2bc4, H4C15, Hacd4, Hacl2, Hagh, Haghl, Hand1, Hapln2, Haus4,
Haus8, Havcr1, HBA2, Hc, Hcar1, HCAR3, Hcls1, Hdlbp, Heatr6, Hebp1, Heca, Hephl1, Hesx1, Heyl, Hgfac, Hhatl, Hhip, Hhipl1, Hid1, Hilpda, Hinfp, HLA-DMB, Hmga1, Hmgn5, Hmox1,
Hnf1a, Hnrnpl, Hnrnpul2, Hoga1, Homez, Hook3, Hoxb13, Hps6, Hrc, Hrnr, Hs3st3b1, Hs3st6, Hsd11b2, Hsd3b1, HSFY1, Hspa1b, Hspa4l, Hspb2, Hspb3, Hspbap1, Htr1f, Htr2a, Htr4, Hyal2, Hyal3,
Hykk, Iba57, Ibsp, Icam1, Idh3b, Idnk, Ids, Ifi211, Ifi30, Ifih1, Ifit1bl2, Ifit3, Ifna7, Ifnl2, Igf2, IGFL4, Igsf11, Igsf23, Igsf9, Il10ra, Il11ra1, Il12a, Il12b, Il12rb2, Il17c,
Il17f, Il17rc, Il18bp, Il1rl1, Il1rn, Il20, Il21r, Il22, Il24, Il34, Il7, Impa2, Inca1, Incenp, Inf2, Inhbc, Inpp4a, Inpp4b, Inpp5f, Insrr, Ints1, Ints12, Ints4, Ints8, Ints9,
Invs, Ip6k3, Ipcef1, Ipo5, Ipp, Iqub, Irak4, Irf2, Irf3, Irf5, Irgm1, Irx4, Isca1, Isl2, Isx, Itga1, Itga2b, Itga4, Itgb2, Itgb3, Itgb7, Itgbl1, Itih3, Itih5, Itpka,
Itpr1, Ivns1abp, Jak2, Jam3, Jph3, Jph4, Jsrp1, Kat5, Kat6b, Kat7, Katnb1, Kbtbd11, Kbtbd13, Kbtbd4, Kcnab1, Kcnc4, Kcnd1, Kcng4, Kcnh5, Kcnh7, Kcnh8, Kcnip4, Kcnj14, Kcnk1, Kcnk12,
Kcnk7, Kcnmb3, Kcnu1, Kcp, Kctd11, Kctd12, Kctd4, Kctd8, Kdm4d, Kdm7a, KHDC1L, Kidins220, Kif13a, Kif1c, Kif20b, KIF4A, Kif5a, Kif6, Kifc1, Kirrel1, Kiss1, Kiss1r, Klf15, Klf7, Klf9,
Klhdc2, Klhl1, Klhl20, Klhl3, Klhl32, Klhl35, Klk1, Klk15, Klk5, Klrb1, Klrc1, Kmt5b, Kncn, Kndc1, Kplce, Kpna2, Kpnb1, KRABD1, Krabd3, Krcc1, Krit1, Krt17, Krt19, Krt32, Krt33a,
Krt40, Krt7, Krt8, Krt9, KRTAP10-11, Krtap11-1, KRTAP13-3, Krtap16-1, Krtap29-1, Krtap3-3, Krtap4-1, KRTAP4-12, KRTAP4-3, KRTAP4-5, KRTAP5-11, Krtap5-2, Krtap8-1, Lage3, Lair1, Lama4, Lamb3, Lars1, Lcmt2, Lcn10, Lcn2,
Lcn6, Lcp2, Lct, Ldaf1, Ldb2, Ldb3, Ldha, Ldlr, Ldlrad2, Lect2, Lemd1, Lemd2, Leng1, Leng9, Leprot, Leprotl1, Lgals12, Lgals3, Lgals3bp, Lgalsl, Lgsn, Lhfpl3, Lhfpl5, Lhfpl6, Lhfpl7,
Lhx4, LILRB5, Lima1, Limch1, Lime1, Limk2, Lin7a, Lin7b, Lingo4, Llgl1, Lman1, Lman1l, Lmbr1, Lmf2, Lmna, Lmo2, Lmtk2, Lnx1, LOC107987479, LOC112694756, Lonp2, Lox, Loxhd1, Loxl3, Lpar5,
Lpcat3, Lpp, Lrat, Sap25, Lrg1, Lrig1, Lrmda, Lrrc10b, Lrrc2, Lrrc30, Lrrc3c, Lrrc49, Lrrc61, Lrrc75b, Lrwd1, Lsm2, Lsp1, Lta, Ltb, Ltbr, Ltv1, Lurap1, Lxn, Ly6e, Ly6g5b,
Ly6g6f, Ly6l, LY6S, Ly9, Lyrm9, Lztr1, Mab21l3, Mab21l4, Macir, Mad2l2, Madd, Maff, Magea10, Mageb2, Mageb5, Mageb6-ps, Magel2, Man1c1, Mansc1, Map2k2, Map2k5, Map3k11, Map3k13, Map3k2, Map3k6,
Map3k7, Map3k8, Map4k1, Map4k2, Map4k5, Mapda, Mapk12, Mapk14, Mapk8ip3, Marchf3, Marchf8, Marco, Mark4, Marveld1, Matcap1, Mavs, Mbd3l1, Mbd5, Mbd6, Mbnl1, Mboat2, Mcat, Mcc, Mcemp1, Mchr1,
Mcl1, Mcm3, Mcm7, Mcmbp, Mcoln3, Mdga2, Mdh2, Med11, Med14, Med20, Mef2d, Metap1d, Metap2, Mettl27, METTL2B, Mettl8, Mfap1a, Mfng, Mgarp, Mgat4d, Mgat5b, Mia3, MICOS10-NBL1, Midn, Mims1,
Mims2, Mindy4, Mipep, MIURF, Mkln1, Mmab, Mmachc, Mmp13, Mocos, Mocs2, Mocs3, Mog, Mogat1, Morn5, Mospd1, Mospd2, Mpeg1, Mpl, Mplkip, Mpnd, Mpp3, Mppe1, Mpv17l2, Mpz, Mrgpre,
Mrgprf, Mrgprx1, Mrln, Mro, Mrpl1, Mrpl13, Mrpl23, Mrpl37, Mrpl41, Mrpl42, Mrps10, Mrps18a, Mrps25, Mrps26, Mrps34, Mrps9, Mrs2, MS4A6A, Msantd5, Msi1, Msl3l2, Msmb, Msn, Msra, Msrb2,
Mt4, Mthfd2l, Mtnr1b, Muc5ac, Muc5b, Musk, Mvd, Mvp, Mx1, Mxi1, Myadml2, Mybbp1a, Mybpc2, Mycbp2, Mycl, Myef2, Myh13, Myh9, Mylip, Mymk, Mymx, Myo15b, Myo18b, Myo1g, Myo3b,
Myom3, Myot, Myoz2, Myrf, Myrfl, Mysm1, Mzt1, N4bp3, Naa50, Naa60, Naa80, Naga, Nagpa, Nanos2, Napepld, Napsa, Nat14, Nat8, Nav2, Ncaph2, Ncf4, Nck1, Nckipsd, Ncstn, Ndel1,
Ndfip1, Ndrg4, Ndst3, Ndufa13, Ndufa2, Ndufa8, Ndufab1, Ndufaf7, Ndufb2, Ndufs2, Ndufs3, Ndufs5, Necab2, Necab3, Nedd9, Neil2, Nek4, Neurl3, Neurog1, Nfasc, Nfatc2, Nfkb2, Nfkbil1, Niban3, Nipal2,
Nipsnap3a, Nkapd1, Nkx2-9, Nkx6-2, Nlrc4, Nlrc5, Nlrp10, Nlrp12, Nlrp14, Nlrp1a, Nlrp3, Nlrp4e, Nlrp5, Nme2, Nmnat3, Nmrk2, Nmt2, Nmur2, Noazfp, Noc2l, Myc, Nol9, Nom1, Nop53, Nostrin,
Noto, Notum, Npbwr1, Npc1l1, Npdc1, Npffr1, Nphp4, Nprl2, Npy2r, Nr0b1, Nr1d1, Nr2c2ap, Nras, Nrep, Nrsn2, Nrxn1, Nsd1, Nsmce4a, Nt5dc3, Nts, Nubp2, Nudcd1, Nudt11, Nudt21, Nudt22,
Nup107, NUTM2F, Nwd1, Nwd2, Nxf2, Nxn, Nxnl1, Nxpe3, Nxph4, Nxt2, Oas1b, Oas3, Obp2b, Ogfod1, Ogfr, Olfml3, Oma1, OPN1MW3, Optc, Or10a3, Or10ad1, OR10AG1, Or10g3, Or10g9, OR10H2,
Or10q1, OR13F1, Or13j1, OR14C36, OR1I1, Or1n2, OR2A1, Or2a14, Or2ag2, OR2AJ1, OR2AK2, Or2b11, Or2h1, OR2T5, Or2t6, Or2y1, OR4A16, Or4b1, Or4c12, Or4c15, OR4C16, OR4C45, OR4C46, OR4C6, Or4d10,
OR4F29, Or4k15, OR4X1, OR4X2, Or51b6, Or51f1, Or51q1, OR51V1, Or52r1, Or56a3, Or56b1, Or5a1, Or5an1, Or5b3, Or5d14, Or5d18, OR5F1, OR5H15, Or5k3, OR5K4, OR5M1, Or5m3, OR5P2, OR5T2, Or5v1,
Or6b3, Or6c1, Or6c2, Or6c6, OR7A17, OR7D4, OR7E24, OR7G2, Or8a1, Or8d1, OR8G5, OR8H3, Or8k3, Orc6, Orm2, Ormdl1, Ormdl2, Oscp1, Ostn, Otud1, Ovol3, Oxct1, Oxct2a, Oxld1, Oxr1,
P2rx2, P2rx7, P2ry6, P4ha2, P4htm, Pabpc1l2b, Pacrgl, Padi3, Pak1ip1, Palm, Panx2, Papln, Pappa2, Paqr7, Pard3, Parg, Parm1, Pate1, Pate3, Pax4, Pbx4, Pcdh10, Pcdh12, Pcdha4, Pcdha5,
Pcdhb5, Pcdhb6, Pcdhb7, Pcdhga5, Pcdhgc5, Pcna, Pcnx3, Pcolce, Pctp, Pcyox1l, Pcyt1a, Pdcd2, Pdcl, Pde4a, Pde4b, Pde6a, Pde6b, Pde8a, Pde8b, Pde9a, Pdgfd, Pdia3, Pdlim4, Pdp2, Pdpk1,
Pdzd2, Pdzk1, Pdzk1ip1, Pebp4, Pelp1, Pemt, Pet100, Pex39, Pfkfb2, Pfkfb3, Pgam5, Pgap1, Pgbd5, Pigf, Pggt1b, Phactr1, Phactr2, Phactr4, Pheta2, Phf11, Phkg1, Phlda1, Phlpp2, Phospho1, Phrf1,
Pi16, Pibf1, Pierce1, Pigbos1, Pigg, Pigh, Pigr, Pigs, Pih1d2, Pik3cg, Pik3r1, Pik3r4, Pik3r5, Pik3r6, Pikfyve, Pimreg, Pip4k2a, Pip4k2c, Pkd2l1, Pkn2, Pkp2, Pla2g12b, Pla2g4b, Pla2g4d, Pla2g4f,
Pla2g6, Plekhg6, Plekho2, Plg, Plgrkt, Plin4, Plk3, Plpp2, Plppr2, Pls3, Plscr1, Plscr4, Plvap, Plxdc1, Pml, Pmpca, Pms1, Pms2, Pnkd, Pnma1, Pnma8a, Pnma8c, Pnpla5, Podnl1, Pofut4,
Pole3, Pole4, Poli, Polm, Polr1b, Polr1h, Rbp7, Polr2h, Polrmt, Pomgnt1, Porcn, POTEF, Potefam1, Pou2af3, Pou5f1, Pou5f2, Pp2d1, Ppa2, PPAN-P2RY11, Ppcs, Ppfibp2, Ppm1a, Ppm1e, Ppm1m, Ppp1r12a,
Ppp1r14d, PPP1R2B, Ppp1r35, Ppp1r3f, Ppp2r2a, Ppp2r2c, Ppp2r5e, Ppp3ca, Ppp4r3b, Ppp4r4, Pprc1, Ppy, PRAMEF7, Prdm15, PRDM7, Prdx5, Prelid3b, Prelp, Prkcsh, Prkd1, Prkd2, Prl, Prnd, Proc, Prom2,
Prpf19, Prpf40a, Prph2, Prpsap2, PRR23B, Prr33, Prr5, Prrc2a, Prrg1, Prrt1b, Prss16, Prss2, Prss22, Prss27, Prss33, Prss38, Prss56, Prss57, Psapl1, Psd2, Psen1, Psen2, Psmb10, Psmc3ip, Psmd14,
Psmf1, Psmg1, Psrc1, Pstk, Ptar1, Ptbp3, Ptges3l, Ptgir, Ptgis, Ptn, Ptpmt1, Ptpn6, Ptpn7, Ptprcap, Ptprt, Pudp, Pum2, Purb, Pusl1, Pvrig, Pwp1, Pwwp3a, PWWP4, Pxmp2, Pycard,
Pycr2, Qpct, Qrfp, Qrfpr, R3hcc1l, Rab11a, Rab24, Rab27a, Rab27b, Rab29, Rab33b, Rab35, Rab39a, Rab40c, Rab44, Rab5c, Rab6b, Rab9, Rabep2, Rabgap1, Rabgap1l, Rabggta, Rad51d, RAET1G, Ralb,
Ralgapa2, Ramac, Ramp2, Ramp3, Rap1gds1, Rapgef3, Rapgef5, Rasgef1c, Rasgrp3, Rasl11a, Rassf10, Rassf3, Rbbp8nl, Rbck1, Rbm3, Rbms2, Rbmxl1, RBMY1D, Rbp1, Rc3h1, Rcan1, Rcan2, Rccd1, Rd3, Rdh16,
Rec114, REG1B, Reg4, Reln, Rem2, Renbp, Rep15, Rerg, Retn, Retreg1, Rfc5, Rfk, Rfx6, Rfx7, Rhbdf1, Rhebl1, Rhoa, Ribc1, Riiad1, Rimbp2, Rin3, Riox1, Ripply1, Rln3, Rnase12,
Rnase4, Rnaseh1, Rnaseh2a, Rnf14, Zfp36, Rnf167, Rnf180, Rnf185, Rnf26, Rnf32, Rnf39, Rnf40, Rnmt, Rnpep, Ro60, Rom1, Rora, Rpl27a, Rpl37, Rpl6, Rplp2, Rprd1a, Rprm, Rps13, Rps6kl1,
Rraga, Rsbn1l, Rskr, Rspo4, Rtel1, Rtf2, Rtkn, Rtl5, Rtl6, Rtl8c, Rtn4rl1, Rundc1, Rundc3a, Runx1, Ruvbl1, Rwdd2b, S100a10, S100a11, S100a14, S100a9, S100b, S100g, S1pr4, Saal1, Sack1e,
Samd11, Samd13, Samd8, Sar1b, Sarm1, Sbds, Sc5d, Scaf1, Scaf4, Scamp5, Scd1, SCGB1D1, Scin, Scn10a, Sco2, Scrn2, Scyl1, Sdsl, Sec13, Sec22c, Sec23a, Sec24a, Sectm1b, Selenbp1, Selenop,
Sema4a, Sema4c, Sema6d, Septin3, Septin7, Serinc2, SERPINA1, Serpina1f, SERPINA3, Serpina9, SERPINB1, SERPINB3, Serpinb5, Serpinb6a, Serpinb9, Serpinf1, Serpinh1, Sertad1, Setd1b, Setd4, Setd7, Sez6l, Sez6l2, Sf3a1, Sft2d1,
Sgip1, Sgk3, Sgpp1, Sgpp2, Sgsh, Sh2b2, Sh2d1a, Sh2d3c, Sh3d19, Sh3tc1, Sh3yl1, Shoc2, Shq1, Shroom1, Siglece, Sigmar1, Sipa1, Sipa1l1, Sirpb1a, Sirt2, Sirt6, Six1, Six3, Skap2, Slain1,
Slamf9, Slc10a2, Slc11a2, Slc12a4, Slc13a2, Slc13a3, Slc13a4, Slc15a3, Slc16a4, Slc22a1, Slc22a13, Slc22a16, Slc22a3, Slc22a4, Slc22a5, SLC22A9, Slc23a3, Slc24a4, Slc25a11, Slc25a21, Slc25a26, Slc25a29, Slc25a32, Slc25a37, Slc25a45,
Slc25a47, Slc26a1, Slc26a11, Slc26a5, Slc27a1, Slc27a4, Slc28a1, Slc28a2, Slc30a2, Slc31a1, Slc33a2, Slc35a5, Slc35b2, Slc35d3, Slc35g2, Slc35h1, Slc36a3, Slc37a4, Slc38a1, Slc38a8, Slc39a9, Slc41a1, Slc44a3, Slc50a1, Slc51a,
Slc5a10, SLC60A2, Slc61a1, Slc68a1, Slc6a1, Slc6a18, Slc6a20b, Slc7a9, SLC9C2, SLCO1A2, Slco2a1, SLCO6A1, SLFN11, SLFN12L, Slit3, Slitrk3, Slmap, Slpi, Sltm, SLX1A, Smad4, Smap1, Smarcd3, Smc1a, Smchd1,
Smco2, Smdt1, Smg1, Smim1, Smim17, Smim29, Smim44, Smndc1, Smox, Smpd3, Smyd2, Snai1, Snca, Snn, Snrnp48, Snrnp70, Snrpa1, Snupn, Snx1, Snx20, Snx7, Soat2, Socs4, Socs5, Sod2,
Sod3, Sorbs3, Sorl1, Sox10, Sp8, Spaar, Spaca1, Spaca3, Spaca7, Spag4, Spam1, Spata1, Spata20, Spata21, Spata22, Spata25, SPATA31F1, Spata31g1, Spatc1l, Spats2, Spats2l, Spcs2, Spcs3, Spdl1, SPDYE21,
Spef2, Spem2, Sphk2, Spib, SPIN2B, Spint1, Spmip10, Spmip2, Spns1, Spocd1, Spop, Sppl2a, Sprr3, Sprr4, Spryd7, Sptbn5, Srfbp1, Srgap2, Srms, Srp14, Srp72, Srrm3, Ssc4d, SSX4B, St14,
St18, St6galnac6, St7l, St8sia1, Stac3, Stag2, Stap2, Stard10, Stard8, Stat5a, Stau1, Stbd1, Stk24, Stk4, Stmnd1, Stoml3, Stpg2, Stpg3, Stt3b, Stx6, Styk1, Styxl1, Sucla2, SULT1A4, Sult2a1,
Sumf1, Sumo2, Sun3, Sun5, Supt20, SUPT20HL2, Supt7l, Surf4, Svep1, Svs3a, Sycp2, Sycp3, Syk, Syn1, Syn2, Syngap1, Synrg, Sys1, Syt14, Sytl5, TAAR8, Taar9, Tac4, Taco1, Tacr1,
Tacr3, Taf11, Taf1a, Taf1c, Taf2, Taf3, Tafa5, Tango2, Tas1r1, TAS2R10, TAS2R14, TAS2R3, TAS2R41, TAS2R7, Tax1bp1, Tbata, Tbc1d22a, Tbc1d22b, Tbc1d23, Tbc1d2b, Tbcc, Tbce, Tbrg1, Tcap, Tcea2,
Tceal6, Tcf7l2, TCL1B, TCP10L, Tcta, Tctn2, Tctn3, Tead4, Tecr, Tefm, Telo2, Tenm1, Terf1, Tes, Tesc, Tex19.1, Tex29, Tex52, Tfeb, Tff3, Tfr2, Tgfb3, Tgm3, Thap4, Thbs4,
Them5, Thoc5, Thop1, Thsd1, Tial1, Ticam1, Tie1, Timd4, TIMM23B, Timm50, Timp1, Timp3, Tinagl1, Tincr, Tinf2, Tirap, Tkt, Tlcd5, Tle7, Tln1, Tlr3, Tlr9, Tm4sf20, Tmc6, Tmc8,
Tmco6, Tmed7, Tmem106a, Tmem109, Tmem119, Tmem121b, Tmem129, Tmem131, Tmem132c, Tmem138, Tmem143, Tmem154, Tmem164, Tmem171, Tmem174, Tmem175, Tmem176b, Tmem179, Tmem179b, Tmem204, Tmem208, Tmem217b, Tmem221, Tmem223, Tmem231,
Tmem245, Tmem248, Tmem255a, Tmem259, Tmem275, Tmem45a, Tmem74b, Tmem9b, Tmigd1, Tmprss4, Tmsb10, Tmt1a, Tmt1b, Tnfaip2, TNFRSF10D, Tnfrsf13b, Tnfrsf14, Tnfrsf18, Tnfsf10, Tnfsf12, Tnfsf9, Tnni3, Tnxb, Tob2, Tomm7,
Tonsl, Top1mt, Tor1b, Tor4a, Tox2, Tpcn2, Tpd52l1, TPD52L3, Tpra1, Tpsb2, Tpte, Trabd, Traf3ip3, Traf4, Traip, Tram1, Trappc9, Treh, Trem1, Trex1, Trib1, Trim26, Trim3, Trim31, Trim32,
Trim43b, Trim47, Trim5, Trim52, Trim54, TRIM6-TRIM34, Trim65, Trim69, Trim9, Trip10, Trip12, Trip4, Trmt10b, Trmt112, Trmt13, Trmu, Trnt1, Troap, Trp53rkb, Trpm5, Trpt1, Trrap, Tsc22d4, Tsga10ip, Tsga13,
Tshr, Tshz2, Tsku, Tslp, Tspan31, Tspan32, Tspo, Tssk6, Ttc13, Ttc17, Ttc34, Ttc39c, Ttc7, Ttyh1, TUBA3C, Tubb4a, Tunar, Tusc2, Txn2, Txndc5, U2af1l4, Ubac1, Ubap1l, Ubd, Ube2f,
Ube2j2, Ube2q1, Ube2z, Ube4b, Ubl4a, Uchl5, Ufc1, UGT1A3, Ugt1a7c, Uhmk1, Uhrf1, Ulk4, Umad1, Unc13d, Unc45b, Unc50, Unc5cl, Upk1b, Upk3b, Uprt, Uroc1, Urod, Usf1, Ushbp1, Usp11,
Usp19, Usp25, Usp6nl, Usp7, UTP14C, Utp15, Utp23, Vav1, Vdac2, Vezf1, Vil1, Vit, VN1R4, VN1R5, Vopp1, Vpreb1a, Vps18, Vps26c, Vps33a, Vps4b, Vsig1, Vsig10, Vsig10l, Vsig2, Vsig4,
Vstm2b, Wdhd1, Wdr20, Wdr45, Wdr46, Wdr83, Wfdc2, Wfikkn1, Wnt3, Wsb2, Xaf1, Xkr6, Xkr7, Xpo6, Xrn2, Xxylt1, Xylt1, Yjefn3, Ykt6, Ypel2, Ythdc1, Zan, Zbtb1, Zbtb26, Zbtb37,
Zbtb6, Zbtb8b, Zbtb8os, Zc3h10, Zc3h12a, Zc3h18, Zc3h3, Zcchc13, Zcchc24, Zdhhc12, Zdhhc15, Zdhhc18, Zdhhc9, Zeb2, Zfand2b, Zfp1, Zfp142, Zfp148, Zfp260, Zfp28, Zfp3, Zfp36l2, Zfp407, Zfp422, Zfp473,
Zfp513, Zfp523, Zfp526, Zfp574, Zfp62, Zfp629, Zfp655, Zfp668, Zfp691, Zfp697, Zfp706, Zfp768, Zfp775, Zfp92, Zfpm1, Zgpat, Zkscan17, Zkscan4, Zkscan6, Zmynd12, ZNF121, ZNF205, ZNF213, ZNF233, ZNF248,
ZNF34, ZNF395, ZNF429, ZNF558, ZNF570, ZNF648, ZNF724, ZNF747, ZNF77, ZNF780A, Znf83, ZNF845, ZNF853, ZNF892, Znrd2, Znrf2, Zp2, Zp4-ps, Zpr1, Zrsr2, Zscan18, Zswim6, Zyg11a, Zyg11b

Set: IKZF3
